Set: cardia bifida
Species: Mus musculus (genes given as human orthologs)
Database: Harmonizome dataset MPO Gene-Phenotype Associations
Description: failure of the bilateral myocardial cells to coalesce into a single central heart tube resulting in the presence of two independent hearts (Mammalian Phenotype Ontology, MP_0004187)
Link: http://www.informatics.jax.org/searches/Phat.cgi?id=MP:0004187
Set type: phenotype
Association: gene-phenotype associations from phenotyping studies of knockout mice
Measurement: association by various assays depending on phenotype

Genes (16):
- GATA4 (GATA binding protein 4)
- NCKAP1 (NCK associated protein 1)
- FOXP4 (forkhead box P4)
- MESP1 (mesoderm posterior bHLH transcription factor 1)
- FLRT3 (fibronectin leucine rich transmembrane protein 3)
- HGS (hepatocyte growth factor-regulated tyrosine kinase substrate)
- CHMP5 (charged multivesicular body protein 5)
- POGLUT1 (protein O-glucosyltransferase 1)
- PTEN (phosphatase and tensin homolog)
- AXIN2 (axin 2)
- OVOL2 (ovo like zinc finger 2)
- AXIN1 (axin 1)
- APC (APC regulator of Wnt signaling pathway)
- ALG13 (ALG13 UDP-N-acetylglucosaminyltransferase subunit)
- HIF1A (hypoxia inducible factor 1 subunit alpha)
- FURIN (furin, paired basic amino acid cleaving enzyme)
